CD25 LAG3+ T cell, Peripheral blood
Homo sapiens, CellMarker 2.0

Papers: CD4 + CD25 + LAG3 + T Cells With a Feature of Th17 Cells Associated With Systemic Lupus Erythematosus Disease Activity. Frontiers in immunology 2019 (PMID 31354747)
Tissue: Peripheral blood
Condition: normal

Marker genes (2):
- LAG3 (lymphocyte activating 3): experiment (PMID 31354747)
- CD4 (CD4 molecule): experiment (PMID 31354747)
